Organism: Arabidopsis thaliana
Source: Gene Ontology annotations
Aspect: biological process
Evidence codes: IBA biological aspect of ancestor; IDA direct assay; IEA electronic annotation; IMP mutant phenotype; ISS sequence or structural similarity; TAS traceable author statement

Genes annotated directly (19):
- FLS2: acts upstream of or within, ISS PMID:9112784 | involved in, IBA
- TT10 (Laccase/Diphenol oxidase family protein): acts upstream of or within, IMP PMID:8528278
- DMR6 (2-oxoglutarate (2OG) and Fe(II)-dependent oxygenase superfamily protein): acts upstream of or within, IDA PMID:26269546 | involved in, IBA
- TT4 (Chalcone and stilbene synthase family protein): acts upstream of or within, IMP PMID:21427279; IMP PMID:8528278; ISS PMID:3386631 | involved in, IEA
- TT5 (Chalcone-flavanone isomerase family protein): acts upstream of or within, IMP PMID:1354004; IMP PMID:8528278 | involved in, IEA
- DTX35 (detoxifying efflux carrier 35): involved in, IMP PMID:19995827
- AT5G66220 (Chalcone-flavanone isomerase family protein): acts upstream of or within, IMP PMID:1354004 | involved in, IEA
- TT7 (Cytochrome P450 superfamily protein): acts upstream of or within, TAS PMID:11030432 | involved in, IEA
- MYB12 (myb domain protein 12): acts upstream of or within, IMP PMID:15923334; IMP PMID:27033553
- F3H (flavanone 3-hydroxylase): acts upstream of or within, IDA PMID:18657430; IMP PMID:18657430; IMP PMID:9770503; ISS PMID:8685272 | involved in, IBA; IEA
- FLS6 (flavonol synthase 6): involved in, IBA; IEA
- UGT80B1 (UDP-Glycosyltransferase superfamily protein): acts upstream of or within, IMP PMID:10384728
- FLS3 (flavonol synthase 3): acts upstream of or within, ISS PMID:9112784 | involved in, IBA; IEA
- TT1 (C2H2 and C2HC zinc fingers superfamily protein): acts upstream of or within, IMP PMID:8528278
- CYP98A3 (cytochrome P450, family 98, subfamily A, polypeptide 3): acts upstream of or within, IMP PMID:16377748 | involved in, IBA
- FLS5 (flavonol synthase 5): acts upstream of or within, ISS PMID:9112784 | involved in, IBA; IEA
- FLS1 (flavonol synthase 1): acts upstream of or within, IDA PMID:12126705 | involved in, IBA; IEA
- FLS4 (flavonol synthase 4): involved in, IBA; IEA
- TED4 (Plant heme oxygenase (decyclizing) family protein): acts upstream of or within, IMP PMID:22419743

Genes annotated directly: involved in, IEA (9):
- AT4G00040 (Chalcone and stilbene synthase family protein)
- BAN (NAD(P)-binding Rossmann-fold superfamily protein)
- CHIL (Chalcone-flavanone isomerase family protein)
- LAP5 (Chalcone and stilbene synthase family protein)
- LAP6 (Chalcone and stilbene synthase family protein)
- LDOX (leucoanthocyanidin dioxygenase)
- TT12 (MATE efflux family protein)
- UF3GT
- UGT73B2 (UDP-glucosyltransferase 73B2)

Further genes annotated to more specific terms (35):
- CIP7 (COP1-interacting protein 7)
- OMT1 (O-methyltransferase 1)
- AT4G14090 (UDP-Glycosyltransferase superfamily protein)
- UGT73C6 (UDP-glucosyl transferase 73C6)
- NAC042 (NAC domain containing protein 42)
- MUM4 (NAD-dependent epimerase/dehydratase family protein)
- UGT73B1 (UDP-glucosyl transferase 73B1)
- LZF1 (light-regulated zinc finger protein 1)
- RHM1 (rhamnose biosynthesis 1)
- AT1G06000 (UDP-Glycosyltransferase superfamily protein)
- AT5G17040 (UDP-Glycosyltransferase superfamily protein)
- UGT78D3 (UDP-glucosyl transferase 78D3)
- AT2G22960 (alpha/beta-Hydrolases superfamily protein)
- AT5MAT (HXXXD-type acyl-transferase family protein)
- MYC4 (Basic helix-loop-helix (bHLH) DNA-binding family protein)
- UGT73B4 (UDP-glycosyltransferase 73B4)
- ATAN11 (Transducin/WD40 repeat-like superfamily protein)
- GLB1 (nitrogen regulatory P-II-like protein)
- MYC3 (Basic helix-loop-helix (bHLH) DNA-binding family protein)
- UGT84A2 (UDP-Glycosyltransferase superfamily protein)
- BHLH32 (basic helix-loop-helix 32)
- RHM3 (rhamnose biosynthesis 3)
- AT3G58110 (uncharacterized protein)
- UGT89B1 (UDP-glucosyl transferase 89B1)
- UGT78D2 (UDP-glucosyl transferase 78D2)
- UGT78D1 (UDP-glucosyl transferase 78D1)
- DFR (dihydroflavonol 4-reductase)
- RNS1 (ribonuclease 1)
- PAP1
- MYB11 (myb domain protein 11)
- UGT73B3 (UDP-glucosyl transferase 73B3)
- MYBL2 (MYB-like 2)
- AT3G28430 (CLEC16A-like protein)
- MYB111 (myb domain protein 111)
- UGT73B5 (UDP-glucosyl transferase 73B5)

GO term: flavonoid biosynthetic process
The chemical reactions and pathways resulting in the formation of flavonoids, a group of phenolic derivatives containing a flavan skeleton.
Identifier: GO:0009813
Synonyms: flavonoid anabolism; flavonoid biosynthesis; flavonoid formation; flavonoid synthesis
Parent terms: is a biosynthetic process; is a flavonoid metabolic process
Child terms with annotated genes: anthocyanin-containing compound biosynthetic process (19); flavone biosynthetic process (27)
